N-acylphosphatidylethanolamine-specific phospholipase D activity
Canis lupus familiaris, Gene Ontology annotations

Catalysis of the reaction: an N-acyl-1,2-diacyl-sn-glycero-3-phosphoethanolamine (NAPE) + H2O = an N-acylethanolamine (NAE) + a 1,2-diacyl-sn-glycero-3-phosphate + H+.

Identifier: GO:0070290
Synonyms: N-acyl-phosphatidylethanolamine-specific phospholipase D activity; NAPE-specific phospholipase D activity
Parent terms: is a D-type glycerophospholipase activity
Aspect: molecular function
Evidence codes: IBA biological aspect of ancestor; IEA electronic annotation

Genes annotated directly (1):
- NAPEPLD (N-acyl phosphatidylethanolamine phospholipase D): enables, IEA; IBA
